Organism: Homo sapiens
Source: CellMarker 2.0
Tissue: Blood
Condition: normal

Marker genes (13):
- NOSIP (nitric oxide synthase interacting protein): experiment (PMID 32351704)
- TCF7 (transcription factor 7): experiment (PMID 32351704)
- TSHZ2 (teashirt zinc finger homeobox 2): experiment (PMID 32351704)
- CD3: experiment (PMID 30885223, 30953609, 35027754)
- LEF1 (lymphoid enhancer binding factor 1): experiment (PMID 32351704)
- SOCS3 (suppressor of cytokine signaling 3): experiment (PMID 32351704)
- CCR7 (C-C motif chemokine receptor 7): experiment (PMID 30885223, 30953609, 32351704)
- CD4 (CD4 molecule): experiment (PMID 30885223, 30953609, 35027754)
- MAL (mal, T cell differentiation protein (MAL blood group)): experiment (PMID 32351704)
- MYC (MYC proto-oncogene, bHLH transcription factor): experiment (PMID 32351704)
- SELL (selectin L): experiment (PMID 32351704)
- CD27 (CD27 molecule): experiment (PMID 30953609, 35027754)
- CD45RO: experiment (PMID 30885223)

Cell type: Central memory CD4+ T cell, Blood
Papers: Expansion and activation of distinct central memory T lymphocyte subsets in complex regional pain syndrome. Journal of neuroinflammation 2019 (PMID 30885223) | Partial remission and early stages of pediatric type 1 diabetes display immunoregulatory changes. A pilot study. Translational research : the journal of laboratory and clinical medicine 2019 (PMID 30953609) | Single-cell RNA sequencing reveals the heterogeneity of liver-resident immune cells in human. Cell discovery 2020 (PMID 32351704) | T cell characteristics associated with toxicity to immune checkpoint blockade in patients with melanoma. Nature medicine 2022 (PMID 35027754)
